Organism: Candida albicans SC5314
Source: Gene Ontology annotations
Aspect: molecular function
Further genes annotated only to more specific terms: 397
Evidence codes: IEA electronic annotation

Genes annotated directly (1):
- ATP1 (F1F0 ATP synthase subunit alpha): enables, IEA

GO term: adenyl ribonucleotide binding
Binding to an adenyl ribonucleotide, any compound consisting of adenosine esterified with (ortho)phosphate or an oligophosphate at any hydroxyl group on the ribose moiety.
Identifier: GO:0032559
Parent terms: is a adenyl nucleotide binding; is a purine ribonucleotide binding
Child terms with annotated genes: ATP binding (393); AMP binding (5); cAMP binding (1); ADP binding (4)
